Structure: metathoracic dorsal triscolopidial chordotonal organ dch3
Species: Drosophila melanogaster
Database: Alliance of Genome Resources curated wild-type expression
Description: Triscolopidial chordotonal organ located in the dorsal sensory cluster of the embryonic/larval metathoracic segment.
Identifier: FBbt:00002770
Parent terms: is a larval sense organ; is a triscolopidial chordotonal organ; part of larval metathoracic segment

Genes expressed here (2):
- futsch (futsch): (embryonic stage 16, immunohistochemistry) PMID:15296748; (embryonic stage 17, immunohistochemistry) PMID:15296748; 3 more
- tau (tau): (embryonic stage 15, immunohistochemistry) PMID:11578871; (embryonic stage 16, immunohistochemistry) PMID:11578871; 3 more
